Gene set: Complement component 2 deficiency
Species: Homo sapiens
Database: Enrichr library Rare Diseases GeneRIF ARCHS4 Predictions
Set type: genes associated with a disease
Resource: https://www.ncbi.nlm.nih.gov/gene/about-generif

Genes (200):
HPR, RP4-608O15.3, SERPINA3, MLXIPL, FGB, POR, FGG, CYP4A11, SLCO2B1, MBL2, SMLR1, CYP2C8, PROS1, C1R, TMEM176A, CFHR5, CPB2, ABCC6, ORM2, GCKR, EPHX1, SNTB1, UGT2B10, CFHR1, NR1H4,
RP11-903H12.5, GJB1, APOB, RRBP1, CYP27A1, G6PC1, GLYCTK, AGT, ABCG8, RARRES2, ADH4, ACSM2B, C2orf72, INHBC, TFR2, APOE, CFHR2, APOA5, CYP4A22, VTN, PLGLB2, SERPINC1, TDO2, HAO2, APOA2,
ABCB4, CYP8B1, ADH1A, PLG, MTND4P20, CYP2D6, F12, SERPING1, ABCG5, C4A, FGL1, PON1, RBP4, SLCO1B1, AGXT, ALB, F13B, AFM, C4BPA, SERPINA7, C8A, HGD, MAOB, CFHR3, HAO1,
APOC1, C1S, C3, ACSM5, ITIH3, F2, FTCD, FMO3, SERPINA1, ADH1C, RBP5, SERPINA4, HP, ASGR2, SELENOP, SDS, F11, PRODH2, C1QC, TAT, ITIH1, BAAT, TF, HYAL1, NR1I2,
TM4SF5, HGFAC, AKR1C4, F9, UGT2B4, TMPRSS6, APOC3, ADH1B, KNG1, GPC3, AMBP, HPD, ATRN, PCK2, SERPINF2, IGFBP1, UGT1A4, SLC22A1, A1CF, C1QB, MST1, CFI, CFH, HSD17B6, SEMA4G,
SEC16B, C2, RP5-966M1.6, APCS, HPN, TMT1A, C8B, APOF, ANGPTL3, UROC1, FABP1, PAH, CYP2E1, BHMT2, ABCC2, FMO5, APOC2, SLC2A2, SAA4, DPYS, C9, SLC38A3, CFB, CYP2C9, ITIH4,
FGA, SLC13A5, CFHR4, PGLYRP2, PROC, HPX, SERPINF1, UGT2B7, SLC22A7, CP, OTC, ORM1, SERPIND1, SLC39A14, C4B, C4B_2, HNMT, C1RL, CES1, BPIFB2, H6PD, ASL, C6, HNF4A, F7,
ARG1, HRG, AHSG, APOH, AOX1, C5, ANG, SERPINA5, GYS2, SLC25A47, F5, APOC4-APOC2, ARHGEF10L, MAT1A, SERPINA11, PIPOX, ACOX2, C3P1, APOM, MST1P2, ITIH2, A2M, ASGR1, ALDH4A1, ADH6
